blood coagulation, fibrin clot formation
Danio rerio, ZFIN single-gene phenotypes, by affected structure or process

A protein activation cascade that contributes to blood coagulation and consists of the cascade of enzymatic reactions initiated by physical damage to the wall of a blood vessel, leading to the formation of a formation of a fibrin clot at the site of the injury. The process also includes numerous positive and negative regulatory events.

Identifier: GO:0072378
Parent terms: is a protein activation cascade; part of blood coagulation
Aspect: biological process

Genes whose perturbation gives this phenotype (4):
- prkcaa (protein kinase C, alpha, a): (decreased occurrence) WT + MO2-prkcaa ZDB-PUB-111012-4
- f7 (coagulation factor VII): (delayed) WT + MO2-f7 ZDB-PUB-130904-7
- prkcbb (protein kinase C, beta b): (decreased occurrence) WT + MO2-prkcbb ZDB-PUB-111012-4; (decreased occurrence) WT + MO3-prkcbb ZDB-PUB-111012-4
- hpn (hepsin): (delayed) WT + MO1-hpn ZDB-PUB-130904-7
